Organism: Homo sapiens
Source: Harmonizome dataset GeneRIF Biological Term Annotations
Set type: biological term
Association: gene-biological term associations from literature-supported statements describing functions of genes
Measurement: association by literature curation

Genes (58):
GSTT1, TP53, SSU72, ATM, AURKB, STAG3, PTTG1, SPIDR, NME1, EPHX1, ESCO1, GSTM1, NIPBL, PPP1R12A, ERCC2, TIMELESS, TGFB1, DSCC1, TNKS, SRRM1, BUB1B, CHTF8, TOP2A, ESPL1, WAPL,
XRCC1, MYBL2, DAZ1, BRCA2, CBX3, CBX5, SMC1A, CHTF18, BRCA1, CHD1L, CDK11A, SUPV3L1, CDCA5, SERTAD1, PDS5A, MCMBP, BLM, FBXW7, RAD51, SMC3, FEN1, GSK3B, STAG2, MECP2, RNF20,
ESCO2, JUNB, ZNF365, HDAC3, CDKN2A, DDX11, SMC5, TIPIN

Gene list: chromatid
